Relations of Homo sapiens IFI27L1 in curated interaction databases, through Pathway Commons

IFI27L1 interacts with ARGLU1 (BioGRID) [PMID 33961781]; BPTF (BioGRID) [PMID 33961781]; BZW2 (BioGRID) [PMID 33961781]; C9orf78 (BioGRID) [PMID 33961781]; CACTIN (BioGRID) [PMID 33961781]; CCDC59 (BioGRID) [PMID 33961781]; CDK12 (BioGRID) [PMID 33961781]; CENPU (BioGRID) [PMID 33961781]; CWC25 (BioGRID) [PMID 33961781]; DACH1 (BioGRID) [PMID 33961781]; DCAF13 (BioGRID) [PMID 33961781]; DCUN1D5 (BioGRID) [PMID 33961781]; DDX46 (BioGRID) [PMID 33961781]; DHX16 (BioGRID) [PMID 33961781]; DIDO1 (BioGRID) [PMID 33961781]; DNTTIP2 (BioGRID) [PMID 33961781]; ELOA (BioGRID) [PMID 33961781]; ESF1 (BioGRID) [PMID 33961781]; GTF2F2 (BioGRID) [PMID 33961781]; HABP4 (BioGRID) [PMID 33961781]; IK (BioGRID) [PMID 33961781]; KIF1C (BioGRID) [PMID 33961781]; LSM14A (BioGRID) [PMID 33961781]; MAP9 (BioGRID) [PMID 33961781]; MFAP1 (BioGRID) [PMID 33961781].
IFI27L1 interacts with MTDH (BioGRID) [PMID 33961781]; NCOA5 (BioGRID) [PMID 33961781]; NKAPD1 (BioGRID) [PMID 33961781]; NSRP1 (BioGRID) [PMID 33961781]; ORC6 (BioGRID) [PMID 33961781]; PAXBP1 (BioGRID) [PMID 33961781]; PCF11 (BioGRID) [PMID 33961781]; PRPF38A (BioGRID) [PMID 33961781]; PRPF38B (BioGRID) [PMID 33961781]; PRPF40A (BioGRID) [PMID 33961781]; PRRC2A (BioGRID) [PMID 33961781]; RBM15B (BioGRID) [PMID 33961781]; RBM25 (BioGRID) [PMID 33961781]; RBMXL1 (BioGRID) [PMID 33961781]; RHBDD2 (IntAct/BioGRID) [PMID 32296183]; RP9 (BioGRID) [PMID 33961781]; RRP1 (BioGRID) [PMID 33961781]; RRP36 (BioGRID) [PMID 33961781]; RSRC1 (BioGRID) [PMID 33961781]; RSRC2 (BioGRID) [PMID 33961781]; SAFB (BioGRID) [PMID 33961781]; SAFB2 (BioGRID) [PMID 33961781]; SCAF11 (BioGRID) [PMID 33961781]; SFSWAP (BioGRID) [PMID 33961781]; SLTM (BioGRID) [PMID 33961781].
IFI27L1 interacts with SNIP1 (BioGRID) [PMID 33961781]; SNRNP27 (BioGRID) [PMID 33961781]; SNW1 (BioGRID) [PMID 33961781]; SREK1 (BioGRID) [PMID 33961781]; TERF1 (BioGRID) [PMID 33961781]; TFIP11 (BioGRID) [PMID 33961781]; TJP2 (BioGRID) [PMID 33961781]; USP36 (BioGRID) [PMID 33961781]; UTP11 (BioGRID) [PMID 33961781]; WBP11 (BioGRID) [PMID 33961781]; YY1 (BioGRID) [PMID 33961781]; ZC3H13 (BioGRID) [PMID 33961781]; ZC3H4 (BioGRID) [PMID 33961781]; ZGPAT (BioGRID) [PMID 33961781].